Organism: Drosophila melanogaster
Source: Alliance of Genome Resources curated wild-type expression

Genes expressed here (13):
- 14-3-3epsilon (14-3-3epsilon): (embryonic stage 8, immunohistochemistry) PMID:10330502; (embryonic stage 7, immunohistochemistry) PMID:10330502
- cher (cheerio): (embryonic stage 8, immunohistochemistry) PMID:21857973
- Ten-m (Tenascin major): (embryonic stage 8, immunohistochemistry) PMID:21857973; (embryonic stage 8, immunohistochemistry) PMID:8070401
- capt (capulet): (embryonic stage 6, RNA in situ) PMID:10847682; (embryonic stage 7, RNA in situ) PMID:10847682; 2 more
- lov (jim lovell): (embryonic stage 10, immunohistochemistry) PMID:23620738; (embryonic stage 9, immunohistochemistry) PMID:23620738
- Nrt (Neurotactin): (embryonic stage 6, immunohistochemistry) PMID:2120047; (embryonic stage 7, immunohistochemistry) PMID:2120047; 1 more
- sna (snail): (embryonic stage 7, immunohistochemistry) PMID:1879366
- Gcn2 (Gcn2): (embryonic stage 6, northern) PMID:9139706
- woc (without children): (embryonic stage 7, RNA in situ) PMID:10993670; (embryonic stage 6, RNA in situ) PMID:10993670; 1 more
- Dark (Death-associated APAF1-related killer): (embryonic stage 7, RNA in situ) PMID:10619022
- emc (extra macrochaetae): (embryonic stage 8, RNA in situ) PMID:7956831
- bsk (basket): (embryonic stage 6, RNA in situ) PMID:8946916; (embryonic stage 7, RNA in situ) PMID:8946916
- Ac78C (Adenylyl cyclase 78C): (embryonic stage 7, northern) PMID:10603085; (embryonic stage 8, northern) PMID:10603085

Structure: anterior transverse furrow
Furrow that extends over the dorsal part of the embryo, anterior to the posterior transverse furrow (Campos-Ortega and Hartenstein, 1985). It appears during stage 6 and deepens during stage 7 (Campos-Ortega and Hartenstein, 1985). It migrates anteriorly by cells moving in and out of the fold (Campos-Ortega and Hartenstein, 1985). It is no longer visible by stage 9 and its cells contribute to the amnioserosa (Campos-Ortega and Hartenstein, 1985).
Identifier: FBbt:00000098
Synonyms: anterior dorsal fold; anterior transversal furrow
Parent terms: is a epithelial furrow; part of gastrula embryo
